RP11-443N24.2
Homo sapiens, miEAA, NPInter precursor

microRNAs (2):
- hsa-mir-320a
- hsa-mir-98
